# positive regulation of oocyte maturation

Organism: Mus musculus
Source: Gene Ontology annotations
Aspect: biological process
Evidence codes: IMP mutant phenotype; ISO sequence orthology

Any process that activates or increases the frequency, rate or extent of oocyte maturation.

Genes annotated directly (3):
- Sirt2 (sirtuin 2): involved in, IMP PMID:24334550
- Bnc1 (basonuclin zinc finger protein 1): involved in, ISO
- Aurka (aurora kinase A): acts upstream of or within, IMP PMID:14695913

Identifier: GO:1900195
Synonyms: up regulation of oocyte maturation; up-regulation of oocyte maturation; upregulation of oocyte maturation
Parent terms: is a regulation of oocyte maturation; is a positive regulation of cell maturation; is a positive regulation of reproductive process
Regulates: positively regulates oocyte maturation
